U2-type precatalytic spliceosome
Danio rerio, Gene Ontology annotations

A spliceosomal complex that is formed by the recruitment of the preassembled U4/U6.U5 tri-snRNP to the prespliceosome. Although all 5 snRNPs are present, the precatalytic spliceosome is catalytically inactive. The precatalytic spliceosome includes many proteins in addition to those found in the U1, U2 and U4/U6.U5 snRNPs.

Identifier: GO:0071005
Synonyms: major precatalytic spliceosome
Parent terms: is a U2-type spliceosomal complex; is a precatalytic spliceosome
Aspect: cellular component
Evidence codes: ISS sequence or structural similarity

Genes annotated directly: part of, ISS (7):
- prpf31 (PRP31 pre-mRNA processing factor 31 homolog (yeast))
- cwc22 (CWC22 spliceosome associated protein)
- smu1a (SMU1 DNA replication regulator and spliceosomal factor a)
- sf3b3 (splicing factor 3b, subunit 3)
- prpf38a (pre-mRNA processing factor 38A)
- snrpe (small nuclear ribonucleoprotein polypeptide E)
- cwc27 (CWC27 spliceosome associated cyclophilin)
